Organism: Homo sapiens
Source: ChEA3, GTEx co-expression library
Content: the 300 genes whose expression follows the factor's most closely across GTEx samples

Co-expressed genes (300):
KLHL22 POU6F1 TAB1 PELI3 NEURL4 IRF2BP1 ANKS3 DTX3 CBX7 L3MBTL1 RBM4B PPP1R3E ENDOV RNF215 ZNF540 ZNF74 TEF TMEM25 GPRASP1 UBAP1L ING4 CROCCP3 AMIGO1 BRF1 TSPYL3
ZER1 ZNF285 NUDCD3 ICA1L DNAJC27-AS1 TMEM240 PRMT7 FRS3 BBS1 APBB1 ZNF835 PRRT1 TCEA2 FIZ1 ZNF133 SCAF1 FBXO44 ZNF554 UCK1 TMEM8B SLC2A11 POMGNT2 ZSCAN26 GATD1 COA5
KLC2 BTBD2 HNRNPF CRTC1 USP20 ZNF248 CAMTA2 NDUFA6-DT ABHD14A VAMP2 DSTYK SNHG28 C20orf203 TSPOAP1 NAT14 PRRT2 PTOV1 KNDC1 ZNF446 RIC3 SALL2 TBC1D17 EID2B ZFP2 AJM1
RHBDL1 NICN1 ZSCAN18 ATP6V0A1 SLC25A27 EHMT2 ZNF582-DT NLGN2 SERGEF ZNF771 IQSEC2 TNK2 ZNF793 GARNL3 MIB2 CLIP3 SPTBN4 GDI1 EIF4A1 RPS6KL1 TLE5 TTC28-AS1 ZC3H12B TBC1D13 C14orf132
SLC41A3 GGT7 ACTR1B L3MBTL2 ADGRL1 SRGAP3 CRMP1 MAPRE3 AGAP3 REEP2 EHD4 HSF4 NME3 SLC45A1 CTBP1 B4GALNT4 DENND6B FAM171A2 MAPK8IP3 GPRASP2 ZNF781 ELF1 GNB5 UNKL AP3B2
FAM66C MAPT RTL5 PPP2R5B PUM3 PPP1R3F CLSTN1 TMEM222 B4GALNT1 MAPK8IP2 TRIM46 RBSN LINC01772 SYNGR1 RAB11FIP3 PRR36 SMCR5 RABL6 FBXL15 ZNF135 ERP44 STMN3 GRIPAP1 DOCK3 KYAT1
SLC27A1 KIAA0513 BEGAIN KCTD2 TMEM161B-DT IQSEC3 PCNX2 FAM241B ASIC3 MZF1 TTBK1 CAMK2B GPRASP3 DPP6 IRGQ USP22 CACNB3 TTC7B ZFP41 DEF8 SBK1 WBP1 URGCP GABBR1 LZTS3
RBFADN PAXIP1-DT TCEAL2 STX1B THYN1 VPS26B LAS1L PDZD4 CPT1C ACTL6B ILF3-DT ATP6V0E2 LINC01963 PRRT3 SOX12 USF2 SH2B1 ACAP3 LINC01089 SOBP ROGDI C1orf35 LRP3 MADD BSN
ZNF549 CDIP1 IGSF8 DDX51 ZNF142 LYRM9 CCDC106 GOLGA7B PARP2 CBX6 KHDC1 KCNQ2 EML5 SYT3 CACNA1B TNPO2 APBA2 ZNF217 AMER3 RABL2A SAMD14 ZNF576 GPR162 PPM1H PRRC2B
NBEA YPEL4 TRO RNF112 PURG TSC1 LINC00665 NYAP1 HECTD4 YES1 C3orf18 FAM131A RNF187 ATP2B3 KCNT1 ZNF25 UNC5A ARK2C RBFOX2 MAP1LC3A FLYWCH1 BRSK1 KIFC2 ADGRB3 MYPOP
PDZD7 SLC25A14 SV2A ZNF302 NDRG3 TMEM120B PWAR6 CEND1 NEURL1 SCAMP5 MBLAC1 CLASP2 MATCAP1 TMEM229B JPH4 STXBP5L VPS45 ANKRD13B GDAP1L1 ZIM2-AS1 USP11 UNC80 ZNF414 NRXN2 VPS11
R3HDM2 SLC8A2 GPR173 IGSF21 MICU3 OSGEP TMEM94 IP6K1 AGAP2 ZNF425 CHIC1 FAM131B ELAVL3 KLC1 NPIPA1 NRN1L PAK5 P4HTM DDX21 KCTD6 TUBG2 TRIM9 SELENOS DICER1-AS1 USP21

Transcription factor: ZNF517 (zinc finger protein 517)
